# PMC5810588 F1

Organism: Homo sapiens
Source: Enrichr library PFOCR Pathways 2023
Set type: genes read from a pathway figure of a published paper
Resource: https://pfocr.wikipathways.org/

Genes (14):
- ATG10 (autophagy related 10)
- ATG12 (autophagy related 12)
- ATG16L1 (autophagy related 16 like 1)
- ATG3 (autophagy related 3)
- ATG5 (autophagy related 5)
- ATG7 (autophagy related 7)
- ATM (ATM serine/threonine kinase)
- CAMKK2 (calcium/calmodulin dependent protein kinase kinase 2)
- HMGB1 (high mobility group box 1)
- OPTN (optineurin)
- PTEN (phosphatase and tensin homolog)
- TFEB (transcription factor EB)
- TXNIP (thioredoxin interacting protein)
- ULK1 (unc-51 like autophagy activating kinase 1)

Study: PMC5810588
